Organism: Homo sapiens
Source: Enrichr library GO Molecular Function 2026
Set type: genes annotated to a Gene Ontology molecular function
Resource: http://www.geneontology.org/

Genes (80):
- AMBRA1 (autophagy and beclin 1 regulator 1)
- ANKLE2 (ankyrin repeat and LEM domain containing 2)
- ANKRD28 (ankyrin repeat domain 28)
- ARPP19 (cAMP regulated phosphoprotein 19)
- B3GAT3 (beta-1,3-glucuronyltransferase 3)
- BOD1 (biorientation of chromosomes in cell division 1)
- CABIN1 (calcineurin binding protein 1)
- CALM1 (calmodulin 1)
- CALM2 (calmodulin 2)
- CALM3 (calmodulin 3)
- CDCA2 (cell division cycle associated 2)
- CIP2A (cellular inhibitor of PP2A)
- CNEP1R1 (CTD nuclear envelope phosphatase 1 regulatory subunit 1)
- CRY2 (cryptochrome circadian regulator 2)
- DMPK (DM1 protein kinase)
- EIF2AK2 (eukaryotic translation initiation factor 2 alpha kinase 2)
- ENSA (endosulfine alpha)
- GNA12 (G protein subunit alpha 12)
- HSP90AB1 (heat shock protein 90 alpha family class B member 1)
- HSP90B1 (heat shock protein 90 beta family member 1)
- IGBP1 (immunoglobulin binding protein 1)
- IGBP1C (IGBP1 family member C)
- LGALS3 (galectin 3)
- LMTK2 (lemur tail kinase 2)
- MGAT5 (alpha-1,6-mannosylglycoprotein 6-beta-N-acetylglucosaminyltransferase)
- PABIR1 (PP2A Aalpha (PPP2R1A) and B55A (PPP2R2A) interacting phosphatase regulator 1)
- PHACTR4 (phosphatase and actin regulator 4)
- PPME1 (protein phosphatase methylesterase 1)
- PPP1R10 (protein phosphatase 1 regulatory subunit 10)
- PPP1R11 (protein phosphatase 1 regulatory inhibitor subunit 11)
- PPP1R12A (protein phosphatase 1 regulatory subunit 12A)
- PPP1R12B (protein phosphatase 1 regulatory subunit 12B)
- PPP1R12C (protein phosphatase 1 regulatory subunit 12C)
- PPP1R15A (protein phosphatase 1 regulatory subunit 15A)
- PPP1R15B (protein phosphatase 1 regulatory subunit 15B)
- PPP1R16A (protein phosphatase 1 regulatory subunit 16A)
- PPP1R16B (protein phosphatase 1 regulatory subunit 16B)
- PPP1R1B (protein phosphatase 1 regulatory inhibitor subunit 1B)
- PPP1R2 (protein phosphatase 1 regulatory inhibitor subunit 2)
- PPP1R2B (PPP1R2 family member B)
- PPP1R2C (PPP1R2 family member C)
- PPP1R7 (protein phosphatase 1 regulatory subunit 7)
- PPP1R9B (protein phosphatase 1 regulatory subunit 9B)
- PPP2R1A (protein phosphatase 2 scaffold subunit Aalpha)
- PPP2R1B (protein phosphatase 2 scaffold subunit Abeta)
- PPP2R2A (protein phosphatase 2 regulatory subunit Balpha)
- PPP2R2B (protein phosphatase 2 regulatory subunit Bbeta)
- PPP2R2C (protein phosphatase 2 regulatory subunit Bgamma)
- PPP2R2D (protein phosphatase 2 regulatory subunit Bdelta)
- PPP2R3A (protein phosphatase 2 regulatory subunit B''alpha)
- PPP2R3B (protein phosphatase 2 regulatory subunit B''beta)
- PPP2R5A (protein phosphatase 2 regulatory subunit B'alpha)
- PPP2R5B (protein phosphatase 2 regulatory subunit B'beta)
- PPP2R5C (protein phosphatase 2 regulatory subunit B'gamma)
- PPP2R5D (protein phosphatase 2 regulatory subunit B'delta)
- PPP2R5E (protein phosphatase 2 regulatory subunit B'epsilon)
- PPP3R1 (protein phosphatase 3 regulatory subunit B, alpha)
- PPP3R2 (protein phosphatase 3 regulatory subunit B, beta)
- PPP4R1 (protein phosphatase 4 regulatory subunit 1)
- PPP4R2 (protein phosphatase 4 regulatory subunit 2)
- PPP4R3A (protein phosphatase 4 regulatory subunit 3A)
- PPP4R3B (protein phosphatase 4 regulatory subunit 3B)
- PPP4R3C (protein phosphatase 4 regulatory subunit 3C)
- PPP4R4 (protein phosphatase 4 regulatory subunit 4)
- PPP6R1 (protein phosphatase 6 regulatory subunit 1)
- PPP6R2 (protein phosphatase 6 regulatory subunit 2)
- PPP6R3 (protein phosphatase 6 regulatory subunit 3)
- PRR3 (proline rich 3)
- PTN (pleiotrophin)
- PTPA (protein phosphatase 2 phosphatase activator)
- RCAN1 (regulator of calcineurin 1)
- RCAN2 (regulator of calcineurin 2)
- RCAN3 (regulator of calcineurin 3)
- SAG (S-antigen visual arrestin)
- SET (SET nuclear proto-oncogene)
- SHOC2 (SHOC2 leucine rich repeat scaffold protein)
- SIRPA (signal regulatory protein alpha)
- TIPRL (TOR signaling pathway regulator)
- WBP11 (WW domain binding protein 11)
- YWHAB (tyrosine 3-monooxygenase/tryptophan 5-monooxygenase activation protein beta)

Set: Protein Phosphatase Regulator Activity (GO:0019888)
